abnormal vertebral arch development
Mus musculus, Mouse Genome Informatics, Mammalian Phenotype annotations of single-gene genotypes

anomalous formation of the posterior projection from the body of a vertebra that encloses the vertebral foramen

Identifier: MP:0005226
Synonyms: abnormal dorsal arch development; abnormal neural arch development
Parent terms: is a abnormal vertebral arch morphology; is a abnormal vertebrae development
Child terms with annotated genes: spina bifida occulta (16)

Genes whose perturbation gives this phenotype (15):
- Bmper (BMP-binding endothelial regulator): Bmper<tm1Ysas>/Bmper<tm1Ysas> PMID:17035289; Bmper<tm2Ysas>/Bmper<tm2Ysas> PMID:17035289
- Chrd (chordin): Chrd<tm1Emdr>/Chrd<tm1Emdr> PMID:12810603
- Fkbp8 (FK506 binding protein 8): Fkbp8<Gt(OST287985)Lex>/Fkbp8<Gt(OST287985)Lex> PMID:18003640
- Jsr (jumbled spine and ribs): Jsr/Jsr<+> PMID:10051313; Jsr/Jsr PMID:10051313
- Lasp1 (LIM and SH3 protein 1): Lasp1<Tg(Col1a1-lacZ)1Ngma>/Lasp1<Tg(Col1a1-lacZ)1Ngma> PMID:12438746
- Lmx1a (LIM homeobox transcription factor 1 alpha): Lmx1a<dr-J>/Lmx1a<dr-J> PMID:10842066
- mea (meander tail): mea/mea PMID:608946
- Nkx3-2 (NK3 homeobox 2): Nkx3-2<tm1Bobh>/Nkx3-2<tm1Bobh> PMID:10449756
- Pax1 (paired box 1): Pax1<un-i>/Pax1<un-i> PMID:16093716
- Rab23 (RAB23, member RAS oncogene family): Rab23<opb>/Rab23<opb> PMID:9250866
- Rai1 (retinoic acid induced 1): Rai1<tm1Jrl>/Rai1<tm1Jrl> PMID:15746153
- T (brachyury, T-box transcription factor T): T<c>/T<+> PMID:5906493
- Tbx6 (T-box 6): Tbx6<rv>/Tbx6<rv> PMID:4073528
- Twsg1 (twisted gastrulation BMP signaling modulator 1): Twsg1<tm1Emdr>/Twsg1<tm1Emdr> PMID:14681194
- Vangl2 (VANGL planar cell polarity 2): Vangl2<Lp>/Vangl2<Lp> PMID:9545534; Vangl2<Lp>/Vangl2<Lp>

Further genes annotated to more specific terms (13):
- Nog (noggin)
- Traf4 (TNF receptor associated factor 4)
- Foxc2 (forkhead box C2)
- sno (snubnose)
- Pdgfc (platelet-derived growth factor, C polypeptide)
- Gt(ROSA)26Sor (gene trap ROSA 26, Philippe Soriano)
- Suz12 (SUZ12 polycomb repressive complex 2 subunit)
- Lrp6 (low density lipoprotein receptor-related protein 6)
- Apaf1 (apoptotic peptidase activating factor 1)
- Trpm6 (transient receptor potential cation channel, subfamily M, member 6)
- Tgfb2 (transforming growth factor, beta 2)
- Tulp3 (TUB like protein 3)
- Pkd1 (polycystin 1, transient receptor potential channel interacting)
